# Fetal anemia

Organism: Homo sapiens
Source: DisGeNET, all sources
Class: Disease or Syndrome

Score below 0.1, mostly text-mined (6):
ADA, ADK, AFP, ALB, EPOR, PKLR

UMLS: C2349595
